# immunoglobulin transcytosis in epithelial cells

Organism: Rattus norvegicus
Source: Gene Ontology annotations
Aspect: biological process
Evidence codes: ISO sequence orthology; ISS sequence or structural similarity

The process of transporting immunoglobulin, via transcytosis, from one side of an epithelial cell to the other.

Genes annotated directly (2):
- Cd300lg (Cd300 molecule-like family member G): acts upstream of or within, ISO
- Fcmr (Fc mu receptor): involved in, ISS; ISO

Further genes annotated to more specific terms (2):
- Pigr (polymeric immunoglobulin receptor)
- Rab17 (RAB17, member RAS oncogene family)

Identifier: GO:0002414
Parent terms: is a transcytosis
Child terms with annotated genes: immunoglobulin transcytosis in epithelial cells mediated by polymeric immunoglobulin receptor (2)
